# PMC5838208-12539 2018 285 MOESM2 ESM.xlsx-TSS regions-Down Methylated TSS Regions

Organism: Homo sapiens
Source: Enrichr library Rummagene signatures
Set type: gene sets mined from supplementary tables of open-access papers
Resource: https://rummagene.com/

Labelled down (29):
CCL18 CCL22 CCL3 CCL3L1 CCL3L3 CD19 CD68 CFD CHRNA6 CXCR3 ESPNL GPR62 IL10 ITGAX KRT17 LILRA1 LILRA2 LILRA3 LILRA4 LILRA6 LILRB1 LILRB2 LILRB5 NKG7 PRDM11
PRF1 SCIMP TRPM2 TYR

Study: PMC5838208
